# calcium-activated cation channel activity

Organism: Rattus norvegicus
Source: Gene Ontology annotations
Aspect: molecular function
Evidence codes: IBA biological aspect of ancestor; IDA direct assay; IEA electronic annotation; ISO sequence orthology; TAS traceable author statement

Enables the transmembrane transfer of an inorganic cation by a channel that opens when a calcium cation has been bound by the channel complex or one of its constituent parts.

Genes annotated directly (8):
- Pkd1l3 (polycystin 1 like 3, transient receptor potential channel interacting): enables, ISO
- Trpv6 (transient receptor potential cation channel, subfamily V, member 6): enables, TAS PMID:12138163
- Ano6 (anoctamin 6): enables, IBA; IEA; ISO
- Ano10 (anoctamin 10): enables, ISO
- Tmem63b (transmembrane protein 63B): enables, IEA; IBA; ISO
- Tmem63c (transmembrane protein 63c): enables, IEA; IBA; ISO
- Trpm4 (transient receptor potential cation channel, subfamily M, member 4): enables, IDA PMID:19945433; IBA; ISO
- Trpc3 (transient receptor potential cation channel, subfamily C, member 3): enables, IDA PMID:10984475

Genes annotated directly: enables, IEA; ISO (4):
Trpm5, Pkd2l1, Ano1, Calhm1

Genes annotated directly: enables, IEA (4):
- Catsper1 (cation channel, sperm associated 1)
- Catsper2 (cation channel, sperm associated 2)
- Catsper4 (cation channel, sperm associated 4)
- Tmem63a (transmembrane protein 63a)

Further genes annotated to more specific terms (10):
Kcnk18, Kcnma1, Kcnmb1, Kcnmb2, Kcnmb3, Kcnmb4, Kcnn1, Kcnn2, Kcnn3, Kcnn4

Identifier: GO:0005227
Synonyms: calcium activated cation channel activity
Parent terms: is a monoatomic ion-gated channel activity; is a ligand-gated monoatomic cation channel activity
Child terms with annotated genes: calcium-activated potassium channel activity (11)
